GO term: thioredoxin peroxidase activity
Species: Candida albicans SC5314
Database: Gene Ontology annotations
Description: Catalysis of the reaction: [thioredoxin]-dithiol + H2O2 = [thioredoxin]-disulfide + H2O.
Identifier: GO:0008379
Synonyms: thiol peroxidase activity; TPx activity; TrxPx activity
Parent terms: is a thioredoxin-dependent peroxiredoxin activity
Aspect: molecular function
Evidence codes: IBA biological aspect of ancestor; IDA direct assay; IEA electronic annotation; IGI genetic interaction; ISS sequence or structural similarity; NAS non-traceable author statement

Genes annotated directly (8):
- TRP99 (Trp99p): enables, NAS PMID:15387822; IEA; IBA
- PRX1 (thioredoxin peroxidase): enables, IDA PMID:22392610; IBA
- GPX31: enables, IEA
- AHP1 (thioredoxin peroxidase): enables, IBA
- DOT5 (thioredoxin peroxidase): enables, IBA
- TSA1B (Tsa1bp): enables, IGI with CGD:CAL0005458 PMID:16134099; ISS PMID:16102003; IEA; IBA
- AHP2 (Ahp2p): enables, IEA; IBA
- TSA1 (thioredoxin peroxidase): enables, IGI with CGD:CAF0007120 PMID:16134099; ISS PMID:16102003; ISS PMID:12782322; IBA
